RRP12
Homo sapiens, miEAA, NPInter mature

microRNAs (2):
- hsa-miR-328-3p
- hsa-miR-93-3p
